Gene set: Mouse Motor Cortex-subclass-pericyte
Species: Mus musculus
Database: Enrichr library Azimuth 2023
Set type: marker genes of a cell type
Resource: https://azimuth.hubmapconsortium.org/

Genes (9):
- Abcc9 (ATP-binding cassette, sub-family C member 9)
- Cald1 (caldesmon 1)
- Dlc1 (deleted in liver cancer 1)
- Ebf1 (early B cell factor 1)
- Pde8b (phosphodiesterase 8B)
- Pdgfrb (platelet derived growth factor receptor, beta polypeptide)
- Slc38a11 (solute carrier family 38, member 11)
- Tbx3os1 (T-box 3, opposite strand 1)
- Vtn (vitronectin)
